Compounds and their targets, DGIdb
Organism: Homo sapiens
Each line gives the genes, then the name.

PARP1 (inhibitor; ChEMBL) -> AMELPARIB DIHYDROCHLORIDE DIHYDRATE
PARP1 (inhibitor; ChEMBL); PARP2 (inhibitor; ChEMBL) -> TALAZOPARIB TOSYLATE
PARP1 (inhibitor; ChEMBL); PARP2 (inhibitor; ChEMBL); PARP3 (inhibitor; ChEMBL) -> E-7016
PARP1 (inhibitor; ChEMBL); PARP3 (inhibitor; ChEMBL); PARP2 (inhibitor; ChEMBL) -> RUCAPARIB CAMSYLATE
PARP1 (inhibitor; ChEMBL, TTD); PARP2 (inhibitor; ChEMBL) -> NIRAPARIB TOSYLATE
PARP1 (inhibitor; GuideToPharmacology) -> VENADAPARIB
PARP1 (inhibitor; GuideToPharmacology) -> LERZEPARIB
PARP1 (inhibitor; GuideToPharmacology) -> COMPOUND 9 [LIN ET AL., 2023]
PARP1 (inhibitor; GuideToPharmacology) -> CICLOPIROX
PARP1 (inhibitor; GuideToPharmacology); PARP2 (inhibitor; GuideToPharmacology) -> SARUPARIB
PARP1 (inhibitor; GuideToPharmacology); PARP2 (inhibitor; GuideToPharmacology) -> AZD9574
PARP1 (inhibitor; GuideToPharmacology); PARP2 (inhibitor; GuideToPharmacology) -> COMPOUND 10B [PMID: 26222319]
PARP1 (inhibitor; GuideToPharmacology); YES1 (DTC) -> AG14361
PARP1 (inhibitor; TALC) -> RUCAPARIB PHOSPHATE
PARP2 (inhibitor; ChEMBL); PARP1 (inhibitor; ChEMBL) -> SENAPARIB
PARP3 (inhibitor; GuideToPharmacology); PARP1 (inhibitor; GuideToPharmacology) -> ME0328
PAX8 (DTC) -> SJ000032155
PBK (inhibitor; GuideToPharmacology) -> OTS964
PBRM1 (CIViC) -> CTLA-4-TARGETING AGENT
PBRM1 (JAX-CKB) -> CDK9 INHIBITOR PRT2527
PBRM1 (inhibitor; GuideToPharmacology); SMARCA4 (inhibitor; GuideToPharmacology) -> PFI-3
PCLAF (TTD) -> Indol-3-carbinol
PCNA (NCI) -> SUNSCREEN
PCNA (TTD) -> ATX-101
PCNA (TdgClinicalTrial) -> VIT-100
PCSK6 (inhibitor; GuideToPharmacology) -> MULTI-LEU (ML)-PEPTIDE
PCSK9 (GuideToPharmacology) -> COMPOUND 16 [PMID: 31653597]
PCSK9 (TTD) -> PCSK9 Adnectin
PCSK9 (TTD, TdgClinicalTrial) -> SPC5001
PCSK9 (antibody, inhibitor; ChEMBL, GuideToPharmacology) -> TAFOLECIMAB
PCSK9 (antibody, inhibitor; ChEMBL, GuideToPharmacology, PharmGKB, TTD) -> EVOLOCUMAB
PCSK9 (antibody, inhibitor; ChEMBL, GuideToPharmacology, TTD) -> BOCOCIZUMAB
PCSK9 (antibody, inhibitor; ChEMBL, GuideToPharmacology, TTD, TdgClinicalTrial); LDLR (PharmGKB) -> ALIROCUMAB
PCSK9 (inhibitor; ChEMBL) -> LERODALCIBEP
PCSK9 (inhibitor; ChEMBL) -> ONGERICIMAB
PCSK9 (inhibitor; ChEMBL) -> RALPANCIZUMAB
PCSK9 (inhibitor; ChEMBL) -> RG-7652
PCSK9 (inhibitor; ChEMBL, TTD) -> FROVOCIMAB
PCSK9 (inhibitor; GuideToPharmacology) -> MK-0616
PCSK9 (inhibitor; GuideToPharmacology) -> SBC-115,337
